Organism: Rattus norvegicus
Source: Rat Genome Database disease ontology annotations
Evidence codes: ISO sequence orthology

Genes annotated directly (1):
- Bmpr1a (bone morphogenetic protein receptor type 1A): ISO from CTD; ISO from OMIM; ISO from ClinVar PMID:10881198

Disease: hereditary mixed polyposis syndrome 2
A hereditary mixed polyposis syndrome that has material basis in heterozygous mutation in the BMPR1A gene on chromosome 10q23.2.
Identifier: DOID:0111686
Synonyms: HMPS2
Parent terms: is a autosomal dominant disease; is a hereditary mixed polyposis syndrome
